# DMRTA2 (DMRT like family A2)

Organism: Homo sapiens
Source: ChEA3 tissue library, urinary
Content: genes co-expressed with the factor in samples of this tissue

Co-expressed genes (300):
HMX3, BARHL2, RPS2P46, JPH3, MPP2, EPOP, DLX4, PCDH19, HAND1, BRSK2, ENO1, BHLHE23, PTF1A, NKX2-8, CERS1, RP11-927P21.9, RP11-452G18.2, GATA6, RDM1, CFC1, EDC3, REEP2, FZD9, CDX2, HTR6,
MNX1, IGKV1OR1-1, RIMS4, KRTAP19-1, GEMIN4, PITX3, ICMT, SYT3, TLX3, TPI1, NT5C3B, MAPK8IP2, HDHD5, SPEM1, EIF4A3, ZKSCAN8P2, SLFN11, LHX2, GATA4, TOP3A, RP11-545G3.2, ENTREP3, GBX1, DAXX, ZNF689,
TBXT, NKX2-5, ABT1, CDCA5, TUBG1, SPINK2, HMX1, VSX2, RASL10B, NLE1, GRK6, DNAAF5, SLIT2, DPYSL5, NCAPH, CENPU, FEV, RP11-536C10.19, CDC25A, MMD2, BYSL, SNAP47, NEUROG2, RNF40, LINC02693,
RPL8, FTLP12, INTS14, LBX1, RADX, XRCC3, NOC2L, FNDC10, MESP2, ALKBH5, IGF2BP1, LRRC47, DPF1, XRCC6, DIRAS1, ISL2, MSX2P1, PDXP, ZNF282, MDC1, UBE2O, EFTUD2, TIGD3, TAF5, SLAIN1,
JAKMIP1, ESPL1, ZNF503, EEF2, RRP7A, E2F1, MIF, PGAM1, CSK, RIMKLA, DHRS13, ADCK2, NCAPD3, SNRPB, RPA1, BIRC5, SMIM45, CDC6, DHX16, NCAPD2, MID1, SP9, CDT1, AGBL5, CTD-2012J19.2,
UBE2S, MCM7, PPP4C, RNASEH2A, SSMEM1, RPS2, UTF1, ALDOA, CKB, HROB, UBE2M, ZNF687, XTBD1, URAD, KPNB1, E2F2, C22orf46P, SENP3, MCM2, MPI, FBLL1, RFC2, PRRC2A, KLHDC3, HIRIP3,
DHX30, RP11-1252D15.1, DHFR, CIAO1, CCT7, MRPL12, PHF13, KRT18P17, ABCF1, NME4, ESS2, COPS3, ELOVL4, MCM10, RAX, DCLRE1B, LLGL1, BTBD6, CMTR1, PRMT5, PRRT4, TP73, FEN1, RP11-251G23.2, ALKBH1,
GTSE1, PSMD3, RP11-578F21.10, FOXB1, CLPSL2, RAC3, SUV39H1, TMEM121, TIPIN, ASF1B, YME1L1, ZNF768, USP39, FOXM1, CDC23, KHSRP, TENM3, FBL, MYBL2, PRPF8, RANGAP1, CHAF1A, HELT, KCNC1, UBE2J2,
RP11-66N11.6, SRP68, HDDC3, ZNF777, GLA, CBX2, MBD3, NKX3-2, LRFN1, CCDC184, SLC35F1, TUBB, SSRP1, BCORL1, KIFC1, MCM3, HOXD13, NALF2, FOXK2, CDK5R1, PRC1, TRIP13, MASTL, ALYREF, SMG8,
ADCY1, CDKN2C, TPI1P1, LRWD1, BUB1, TIMM17B, WNT10B, SIX1, SNRPA1, MANEAL, MIF4GD, SMOC1, POLG, ZNF212, ASPNAT, MIEF1, GLO1, PLK1, ACLY, TACC3, INTS5, TAF5L, HDAC3, BCOR, ADAT3,
AHRR, ZBTB12, PFAS, HASPIN, WBP11, SUPT6H, NAF1, CCDC140, CCDC117, CHRNA3, UNG, PDCD2L, OPRL1, ZNF48, PARP1, GTPBP3, ERAL1, SNRNP200, FNDC8, ELK1, PELP1, FKBPL, GPRASP2, TBC1D10B, CNNM3,
MAZ, BHLHA15, CIB2, BAG6, EN2, CENPV, U2AF2, TARS2, TEX36, NABP2, GNL1, CENPQ, KIF26A, RP11-848P1.7, HOXC13, PGK1, FAM199X, ZBED4, RP11-404K5.1, KDM5C, BCRP7, ARHGDIG, NT5C1A, TMEM106C, ATP5MF-PTCD1
